# axon guidance receptor activity (GO:0008046)

Organism: Homo sapiens
Source: miEAA, GO Annotations indirect mature

microRNAs (80):
- hsa-miR-185-5p
- hsa-miR-1265
- hsa-miR-196a-5p
- hsa-miR-3145-3p
- hsa-miR-92a-3p
- hsa-miR-34a-5p
- hsa-miR-6757-3p
- hsa-miR-651-5p
- hsa-miR-26b-5p
- hsa-miR-21-3p
- hsa-miR-4762-3p
- hsa-miR-491-5p
- hsa-miR-193b-3p
- hsa-miR-6083
- hsa-miR-503-3p
- hsa-miR-6780b-5p
- hsa-miR-16-5p
- hsa-miR-5571-5p
- hsa-miR-141-3p
- hsa-miR-324-5p
- hsa-miR-455-3p
- hsa-miR-218-5p
- hsa-miR-3924
- hsa-miR-8084
- hsa-miR-4306
- hsa-miR-10b-3p
- hsa-miR-1255b-5p
- hsa-miR-2392
- hsa-miR-514b-3p
- hsa-miR-6863
- hsa-miR-577
- hsa-miR-5580-3p
- hsa-miR-3915
- hsa-miR-190a-3p
- hsa-miR-146a-5p
- hsa-miR-6844
- hsa-miR-4760-5p
- hsa-miR-4644
- hsa-miR-548c-3p
- hsa-miR-4775
- hsa-miR-92a-2-5p
- hsa-miR-4428
- hsa-miR-331-3p
- hsa-miR-4725-3p
- hsa-miR-5003-3p
- hsa-miR-1277-5p
- hsa-miR-374a-5p
- hsa-miR-7-5p
- hsa-miR-6766-5p
- hsa-miR-1255a
- hsa-miR-374b-5p
- hsa-miR-4330
- hsa-miR-656-3p
- hsa-miR-145-5p
- hsa-miR-93-5p
- hsa-miR-124-3p
- hsa-miR-3154
- hsa-miR-3192-3p
- hsa-miR-3928-3p
- hsa-miR-8061
- hsa-miR-615-3p
- hsa-miR-514a-3p
- hsa-miR-200a-3p
- hsa-miR-5011-5p
- hsa-miR-493-5p
- hsa-miR-335-5p
- hsa-miR-4271
- hsa-miR-3141
- hsa-miR-1-3p
- hsa-miR-5689
- hsa-miR-4731-3p
- hsa-miR-129-5p
- hsa-miR-6770-5p
- hsa-miR-6756-5p
- hsa-miR-4801
- hsa-miR-125b-5p
- hsa-miR-590-3p
- hsa-miR-3934-3p
- hsa-miR-2110
- hsa-miR-342-5p
